ACADS
Homo sapiens, miEAA, miRTarBase mature

microRNAs (3):
hsa-miR-26b-5p, hsa-miR-484, hsa-miR-92a-3p
